GO term: mitochondrial citrate transmembrane transport
Species: Caenorhabditis elegans
Database: Gene Ontology annotations
Description: The directed movement of citrate, 2-hydroxy-1,2,3-propanetricarboxylate, into or out of a mitochondrial matrix.
Identifier: GO:0006843
Parent terms: is a citrate transport; is a mitochondrial tricarboxylic acid transmembrane transport
Aspect: biological process
Evidence codes: IBA biological aspect of ancestor

Genes annotated directly (2):
- Y37B11A.3 (Citrate transport protein): involved in, IBA
- K11H3.3 (Putative tricarboxylate transport protein, mitochondrial): involved in, IBA
